GO term: subnuclear spatial organization of silent mating-type cassette heterochromatin
Species: Candida parapsilosis CDC317
Database: Gene Ontology annotations
Description: The localization of silent mating-type cassette heterochromatin at a specific location in the nucleus.
Identifier: GO:0140464
Synonyms: silent mating-type cassette heterochromatin spatial organization in the nucleus
Parent terms: is a chromosome attachment to the nuclear envelope
Aspect: biological process
Evidence codes: IEA electronic annotation

Genes annotated directly (1):
- CPAR2_600670 (uncharacterized protein): acts upstream of or within, IEA
